B.arap
Caenorhabditis elegans, WormBase anatomy annotations

post-embryonic cell of pedigree B.arap

Identifier: WBbt:0007061
Parent terms: is a post-embryonic cell

Genes expressed here (1):
- lin-29 (C2H2-type domain-containing protein;Zinc finger transcription factor lin-29): WBPaper00003403
